Organism: Schizosaccharomyces pombe
Source: PomBase single-locus phenotype annotations

Genes whose perturbation gives this phenotype (1):
- reb1 (RNA polymerase I transcription termination factor/ RNA polymerase II transcription factor Reb1): reb1-186-504 (partial_amino_acid_deletion, Not assayed or wild type, gel electrophoresis) PMID:18794373; reb1-196-504 (partial_amino_acid_deletion, Not assayed or wild type, gel electrophoresis) PMID:18794373; reb1-146-504,W353K (amino_acid_deletion_and_mutation, Not assayed or wild type, gel electrophoresis) PMID:18794373; 1 more

Phenotype: abolished rDNA spacer replication fork barrier binding
A molecular function phenotype in which DNA binding at an rDNA spacer replication fork barrier by a gene product does not occur, when a gene or the bound DNA sequence is mutated. The affected gene product may be encoded by the mutated gene, or by a different gene.
Identifier: FYPO:0007204
Synonyms: abolished DNA binding at rDNA spacer replication fork barrier
Parent terms: is a abolished DNA binding
